Organism: Mus musculus
Source: MSigDB 2026.2.Mm, Mammalian Phenotype Ontology

Members (23):
Aars1 Ank1 Cacna1s Camk2d Casq1 Casq2 Cisd2 Cmya5 Col6a3 Dmd Dmpk Jph1 Klhl31 Mtmr14 Mto1 Obscn Rapgef4 Ryr1 Ryr2 Srl Stub1 Sypl2 Trdn

Gene set: MP_ABNORMAL_SARCOPLASM_MORPHOLOGY
any structural anomaly of the cytoplasm of a muscle fiber which includes the sarcoplasmic reticulum
Exact source: MP:0031690
